Gene set: Panhypopituitarism
Species: Homo sapiens
Database: Harmonizome dataset DisGeNET Gene-Disease Associations
Link: https://www.disgenet.org/browser/0/1/0/C0242343
Set type: disease
Association: gene-disease associations curated from genetic association studies
Measurement: genetic association by data aggregation from genome-wide association and other genetic association studies

Genes (71):
ANOS1 ATP7B BMP4 BRD2 CD1A CDON CREBBP CRIPTO CSHL1 DISP1 DLL1 EIF4E FGF8 FGFR1 FOXA2 FOXH1 GAS1 GH1 GHR GHRH GHRHR GHSR GLI2 GLI3 GNRH1
GNRHR HESX1 HHIP HNF1A IGF1 KATNIP KISS1 KISS1R KMT2B KMT2D LHX3 LHX4 MAGEL2 MSH2 MSH6 NODAL NR5A1 OPN1LW OTX2 PAG1 PCBP4 PITX2 POMC POU1F1 PRL
PROK2 PROKR2 PROP1 PTCH1 RBM28 ROBO1 S100A1 S100B SERPINA1 SHH SIX3 SLC15A4 SLC20A1 SMPD3 SOX3 SUFU TACR3 TGIF1 VIM WDR11 ZIC2
